Gene list: Paraplegia
Species: Homo sapiens
Database: Enrichr library Rare Diseases AutoRIF ARCHS4 Predictions
Set type: genes associated with a disease
Resource: https://amp.pharm.mssm.edu/geneshot/

Genes (200):
ABCA2, ABR, ACAP3, ADAM11, ADD1, ADGRB2, ADORA1, AGAP3, AGPAT3, ALDH4A1, ANAPC2, AP1B1, AP2M1, AP3D1, APLP1, ARF3, ARHGAP35, ARHGEF10L, ARHGEF11, ARHGEF25, ARL8A, ASPNAT, ATN1, ATP1A1, ATP1A3,
ATP2B2, ATRN, ATXN7L3, BAG6, BCL2L2, BLTP2, BRSK1, CADM3, CALM3, CAMKK2, CAMTA2, CARNS1, CCAR2, CDC42BPB, CDK18, CENPB, CEP170B, CHMP4B, CIC, CLCN7, CLIP2, CLPTM1, CLSTN3, CLUH, CNTNAP1,
CPLX1, CPLX2, CTIF, DAB2IP, DCTN1, DGCR2, DGKZ, DLG4, DNAJB2, DNAJC5, DNM1, EIF4G1, ENTPD6, FAIM2, FAM168A, FAM168B, FBXL19, GAA, GABBR1, GABRD, GAK, GANAB, GAS7, GDI1, GIT1,
GLUD1, GNB1, GNL1, GPRC5B, GRIN1, GRINA, HCN2, HDLBP, HPCAL4, HTT, IGSF8, INF2, INTS1, ITPK1, KCNC3, KCNJ9, KCTD2, KDM5C, KIF1C, KLC2, LAMP1, LGI3, LMTK1, LMTK3, LYNX1,
MAG, MAP1A, MAP3K10, MAP4, MAPK8IP1, MAPK8IP3, MAPRE3, MBP, MEGF8, MINK1, MOGS, MPRIP, MTSS2, MTURN, MYRF, NACC1, NACC2, NCDN, NCS1, NDRG2, NDST1, NEURL4, NFE2L1, NGEF, NOMO1,
NOMO2, NOP9, NUCB1, OGFR, PACSIN1, PAQR6, PC, PDXK, PDZD4, PHRF1, PHYHIP, PI4KA, PIP5K1C, PKD1, PLEKHB1, PLEKHM2, PNPLA6, PPFIA3, PPP1R12C, PPP1R9B, PPP2R2C, PPP2R5B, PPP3R1, PPP6R2, PRKAR1B,
PRNP, PRRC2A, PTPA, PTPN23, RAB35, RALGDS, RAP1GAP, RP5-1187M17.10, RUSF1, SBF1, SCAF1, SDF4, SEC61A1, SEPTIN4, SEPTIN5, SIRPA, SLC12A5, SLC17A7, SLC25A23, SLC4A2, SMG5, SNAP25, SNCB, SNPH, SORT1,
SPTAN1, SPTBN1, SPTBN4, SREBF2, STX1B, SUPT6H, SYN1, SYN2, TAOK2, TBC1D9B, TEF, THRA, TMEM235, TMEM63B, TOLLIP, TOM1L2, TPCN1, TPPP, UPF1, USF2, USP5, WBP2, YWHAG, ZC3H7B, ZER1
